cellular response to peptide
Homo sapiens, Gene Ontology annotations

Any process that results in a change in state or activity of a cell (in terms of movement, secretion, enzyme production, gene expression, etc.) as a result of a peptide stimulus.

Identifier: GO:1901653
Parent terms: is a cellular response to chemical stimulus; is a response to peptide
Aspect: biological process
Evidence codes: IEA electronic annotation

Genes annotated directly: involved in, IEA (6):
ANO1 CASR FIS1 NPR2 PPP1R9B TIMP1
